L-dopa decarboxylase activity
Homo sapiens, Gene Ontology annotations

Catalysis of the reaction: L-dopa + H+ = CO2 + dopamine.

Identifier: GO:0036468
Synonyms: 4-dihydroxyl-L-phenylalanine decarboxylase activity; DDC activity
Parent terms: is a aromatic-L-amino-acid decarboxylase activity
Aspect: molecular function
Evidence codes: IDA direct assay; IEA electronic annotation; ISS sequence or structural similarity

Genes annotated directly (1):
- DDC (dopa decarboxylase): enables, IDA (part of dopamine biosynthetic process) PMID:19703902; ISS; IEA
